# ectoderm development (GO:0007398)

Organism: Drosophila melanogaster
Source: FlyEnrichr library GO Biological Process 2018
Set type: genes annotated to a Gene Ontology biological process

Genes (30):
amx bib CG43324 cta Delta dl dpp Dr E(spl)m8-HLH fog Gbeta13F Ggamma1 hh ind mam melt mthl1 N neur pdm2 peb pnr shn sim smog sog
sr ush vnd wg
